# LACIDIPINE

Organism: Homo sapiens
Source: DGIdb

Targets (4):
- CACNA1C (calcium voltage-gated channel subunit alpha1 C): blocker; ChEMBL
- CACNA1D (calcium voltage-gated channel subunit alpha1 D): blocker; ChEMBL
- CACNA1F (calcium voltage-gated channel subunit alpha1 F): blocker; ChEMBL
- CACNA1S (calcium voltage-gated channel subunit alpha1 S): blocker; ChEMBL
